# kynureninase activity (GO:0030429)

Organism: Homo sapiens
Source: miEAA, GO Annotations indirect mature

microRNAs (15):
- hsa-miR-5011-5p
- hsa-miR-2115-3p
- hsa-miR-362-3p
- hsa-miR-4494
- hsa-miR-1277-5p
- hsa-miR-603
- hsa-miR-499b-5p
- hsa-miR-329-3p
- hsa-miR-4789-3p
- hsa-miR-190a-3p
- hsa-miR-3941
- hsa-miR-8485
- hsa-miR-3074-3p
- hsa-miR-361-5p
- hsa-miR-4789-5p
